Organism: Homo sapiens
Source: DisGeNET, all sources
Class: Disease or Syndrome

Score 0.3 or more (3):
- GSTM1 (glutathione S-transferase mu 1)
- GSTT1 (glutathione S-transferase theta 1)
- IFNA2 (interferon alpha 2)

Score 0.1 to 0.3 (21):
ADAR, AGXT, C1QA, C1R, CLCNKB, COL4A1, GUCY1A1, IRAK1, LBR, SLC12A3, SPP1, STAT4, RNASEH2A, TREX1, SAMHD1, COQ2, ADA2, RNF125, IFIH1, RNASEH2B, RNASEH2C

Score below 0.1, mostly text-mined (39):
CRP, TNF, CALCA, EDN1, VWF, PDE5A, RNPC3, ANXA5, CALCB, CDH5, CDH11, ACE, EGF, ESR1, F8, GAD1, GSTM2, HIF1A, HLA-DPB1, HLA-DRB1, HMOX1, HTR1B, IL6, KRT10, NOS1,
PTGIR, PTX3, S100A12, SAFB, CXCL6, SDHC, SPARC, SSB, VEGFA, TNFRSF14, TRPA1, BTG3, SLC29A3, TRPM8

Disease: Raynaud Phenomenon
UMLS: C0034735
